Disease: combined oxidative phosphorylation deficiency 43
Species: Caenorhabditis elegans
Database: Alliance of Genome Resources disease annotations
Description: A combined oxidative phosphorylation deficiency that has material basis in homozygous or compound heterozygous mutation in the TIMM22 gene on chromosome 17p13.3.
Identifier: DOID:0112116
Synonyms: COXPD43; TIMM22-RELATED DISORDER
Parent terms: is a autosomal recessive disease; is a combined oxidative phosphorylation deficiency
Evidence codes: IEA electronic annotation

Associated genes (1):
- C47G2.3 (Mitochondrial import inner membrane translocase subunit tim-22): implicated via orthology, IEA based on TIMM22 (Hsa)
